Compounds and their targets, DrugCentral
Organism: Homo sapiens

cycloguanil: DHFR (pKi 7.25; enzyme)
trimetrexate: DHFR (pKi 8.85; enzyme); FPGS (enzyme)
trimethoprim: DHFR (pKi 8; enzyme); SLC22A1 (pIC50 4.25; transporter)
teriflunomide: DHODH (inhibitor; mechanism of action; pKi 7.52; enzyme); DHFR (pIC50 6.41; enzyme)
clonixin: DHODH (pIC50 4.89; enzyme)
oxycinchophen: DHODH (pIC50 4.92; enzyme); PDE10A (pKd 4.82; enzyme)
atovaquone: DHODH (pIC50 5.03; enzyme)
golodirsen: DMD (antisense inhibitor; mechanism of action; rna)
casimersen: DMD (antisense inhibitor; mechanism of action; rna)
viltolarsen: DMD (binding agent; mechanism of action; pEC50 8.33; rna)
eteplirsen: DMD (binding agent; mechanism of action; rna)
cetrimide: DNM1 (pIC50 5.24; structural)
cetrimonium: DNM1 (pIC50 5.36; structural)
azacitidine: DNMT1 (inhibitor; mechanism of action; pIC50 6.52; enzyme); DNMT3A (inhibitor; mechanism of action; enzyme)
decitabine: DNMT1 (inhibitor; mechanism of action; pIC50 7.52; enzyme); DNMT3A (inhibitor; mechanism of action; enzyme)
deferiprone: DOHH (pIC50 5.3; enzyme)
cilastatin: DPEP1 (inhibitor; mechanism of action; pKi 6.959; enzyme)
trelagliptin: DPP4 (inhibitor; mechanism of action; pIC50 8.398; enzyme)
alogliptin: DPP4 (inhibitor; mechanism of action; pIC50 9; enzyme)
teneligliptin: DPP8 (pIC50 6.585; enzyme); DPP9 (pIC50 6.268; enzyme); DPP4 (inhibitor; mechanism of action; pIC50 9.432; enzyme)
gemigliptin: DPP9 (pIC50 4.328; enzyme); DPP4 (inhibitor; mechanism of action; pIC50 7.796; enzyme)
gimeracil: DPYD (inhibitor; mechanism of action; pKi 6.638; enzyme)
acepromazine: DRD1 (antagonist; mechanism of action; gpcr); DRD2 (antagonist; mechanism of action; gpcr); PRNP (pEC50 5.3; surface antigen)
periciazine: DRD1 (antagonist; pKi 8; gpcr)
acetophenazine: DRD2 (antagonist; mechanism of action; gpcr)
fluphenazine decanoate: DRD2 (antagonist; mechanism of action; gpcr)
carfenazine: DRD2 (antagonist; mechanism of action; gpcr); HTR2A (antagonist; mechanism of action; gpcr)
alizapride: DRD2 (antagonist; mechanism of action; pKi 7.15; gpcr); ADRA2C (pKi 7; gpcr)
triflupromazine: DRD2 (antagonist; mechanism of action; pKi 8.553; gpcr); ABCB1 (pKi 4.8; transporter); HTR2A (pKi 8.398; gpcr)
perospirone: DRD2 (antagonist; mechanism of action; pKi 9.22; gpcr); DRD3 (antagonist; pKi 9.55; gpcr); DRD4 (antagonist; pKi 10.05; gpcr)
pipotiazine palmitate: DRD2 (antagonist; mechanism of action; pKi 9.699; gpcr); DRD3 (pKi 9.553; gpcr)
haloperidol decanoate: DRD2 (inverse agonist; mechanism of action; pKi 9.34; gpcr); DRD3 (pKi 8.46; gpcr); DRD4 (pKi 8.24; gpcr)
cefixime: DRD2 (pIC50 4.24; gpcr); PLCG1 (pIC50 5.92; enzyme)
metopimazine: DRD2 (pKi 10.15; gpcr); DRD3 (pKi 9.21; gpcr); HRH1 (pKi 8.08; gpcr)
zimeldine: DRD2 (pKi 5.727; gpcr); SLC6A4 (pKi 6.818; transporter); SLC6A2 (pKi 5.027; transporter)
gepirone: DRD2 (pKi 7.24; gpcr); HTR1A (agonist; pKi 7.89; gpcr); HTR2A (pKi 5.44; gpcr)
tandospirone: DRD2 (pKi 7.55; gpcr); HTR1A (pKi 7.49; gpcr); DRD4 (pKi 8.14; gpcr)
bromopride: DRD2 (pKi 7.85; gpcr); ACHE (pIC50 4.17; enzyme)
chlorproethazine: DRD2 (pKi 7.979; gpcr); DRD3 (pKi 7.987; gpcr); DRD4 (pKi 7.638; gpcr)
carpipramine: DRD2 (pKi 8.06; gpcr); DRD3 (pKi 7.824; gpcr)
